myofibril
Macaca mulatta, Gene Ontology annotations

The contractile element of skeletal and cardiac muscle; a long, highly organized bundle of actin, myosin, and other proteins that contracts by a sliding filament mechanism.

Identifier: GO:0030016
Parent terms: is a contractile muscle fiber
Child terms with annotated genes: sarcomere (171); myofilament (26); costamere (10); cardiac myofibril (5)
Aspect: cellular component
Evidence codes: IBA biological aspect of ancestor; IEA electronic annotation

Genes annotated directly (4):
- COL6A1 (collagen type VI alpha 1 chain): is active in, IEA
- MYL2 (myosin light chain 2): is active in, IBA | located in, IEA
- PLEC (plectin): is active in, IEA | located in, IEA
- TWF1 (twinfilin actin binding protein 1): located in, IEA | is active in, IBA

Genes annotated directly: located in, IEA (23):
MYL1, ANKRD1, MYH3, ACTG1, MYH4, MYH7B, MYH7, MYH13, LMOD2, LMOD1, DMD, NRAP, MYOD1, VCL, LRRC10, KCNJ8, MYH1, MYH15, MYH6, TMOD1, ITGB1, ABLIM2, ABRA

Genes annotated directly: is active in, IBA (4):
MYL7, MYL9, TLR9, MYL12B

Further genes annotated to more specific terms (162):
CFL2 CALM3 TRIM63 DNAJB4 ABCC9 LRRC39 DST ACTC1 ATP2B4 SPTBN1 PKD2L2 MYOM2 SYNM DES MYBPC1 SYNE2 CACNA1S ARHGEF25 SMPX TPM3 TPM1 LMOD3 CRYAB KCNN3 AKAP4
MYL3 PGM5 SYNE1 STUB1 ACTA1 PVALEF CALM1 SMN1 KLHL40 C9H10orf71 CAPZB MYPN FRG1 SCN3B PDLIM2 SYNPO2L FHL3 ACTN2 PYROXD1 TNNI2 TCAP CACNA1D UNC45B TMOD4 MMP2
JUP GGPS1 JPH2 SYNPO2 LOC708538 PARVA ANKRD23 FKBP1B A0A5F8ATV9 PDLIM3 KAT2B SQSTM1 TNNT2 IGFN1 TNNI3 LDB3 PPP2R5A IGSF22 NBR1 LMAN1 JPH1 NEXN GLRX3 HOMER1 CASQ2
TMEFF1 TNNT3 SCN1A PDLIM1 SYNC CMYA5 ANKRD2 NEBL ACTN4 DNAJB6 RYR1 ACTN3 PDLIM4 PPP1R12B MYBPH ACTN1 RYR3 PPP3CB REM1 TPM4 ILK MYO18B KY MTMR12 MYOM3
DCTN4 HSPB1 H9H3N9 PDLIM5 ITGB1BP2 ASB2 FKBP1A CTNNB1 PPP1R12A TMOD3 A0A5F8APT4 MYOM1 NDST1 KCNN1 MYOZ3 NOS1 CASQ1 PARVB FXR1 A0A5F8APL3 CSRP3 BAG3 RYR2 MYOZ2 BMP10
KRT19 TNNC2 SIMC1 AHNAK KLHL41 TNNI1 KCNN2 FBXO32 SRI LOC695267 TTN PALLD XIRP2 MYBPHL MYBPC3 TUFT1 MYOZ1 CALM2 LOC698743 PDLIM7 MYZAP TRIM54 TMOD2 SCN5A MTM1
MYL4 ADPRHL1 ARF1 TPM2 FBP2 TNNC1 TNNT1 CSRP2 SPTAN1 SMTNL1 TRIM32 MYBPC2
